microRNA set: UAGGGCC
Species: Homo sapiens
Database: miEAA, miRBase Seed family mature

microRNAs (1):
hsa-miR-1296-5p
